Organism: Homo sapiens
Source: Rat Genome Database disease ontology annotations
Evidence codes: IAGP association of genotype and phenotype

Genes annotated directly (1):
- ABCB1 (ATP binding cassette subfamily B member 1): IAGP from ClinVar; IAGP from OMIM

Disease: ENCEPHALOPATHY, ACUTE TRANSIENT
An encephalopathy caused by compound heterozygous mutation in the ABCB1 gene on chromosome 7q21.
Identifier: DOID:9009091
Synonyms: ENPAT
Parent terms: is a brain disease
